Disease: Lymphoma, Small Cleaved-Cell, Follicular
Species: Homo sapiens
Database: DisGeNET, curated associations
UMLS: C0079765
Class: Neoplastic Process

Associated genes (15):
- BCL2 (BCL2 apoptosis regulator): score 0.32; CTD; 2 papers
- ATP6V1B2 (ATPase H+ transporting V1 subunit B2): score 0.30; CTD; 1 papers
- ATP6AP1 (ATPase H+ transporting accessory protein 1): score 0.30; CTD; 1 papers
- CREBBP (CREB binding lysine acetyltransferase): score 0.30; CTD; 1 papers
- EBF1 (EBF transcription factor 1): score 0.30; CTD; 1 papers
- EZH2 (enhancer of zeste 2 polycomb repressive complex 2 subunit): score 0.30; CTD; 1 papers
- KDSR (3-ketodihydrosphingosine reductase): score 0.30; CTD; 1 papers
- IFNA2 (interferon alpha 2): score 0.30; CTD; 1 papers
- MTHFR (methylenetetrahydrofolate reductase): score 0.30; CTD; 1 papers
- MTR (5-methyltetrahydrofolate-homocysteine methyltransferase): score 0.30; CTD; 1 papers
- MYD88 (MYD88 innate immune signal transduction adaptor): score 0.30; CTD; 1 papers
- TNFAIP3 (TNF alpha induced protein 3): score 0.30; CTD; 1 papers
- TYMS (thymidylate synthetase): score 0.30; CTD; 1 papers
- KMT2D (lysine methyltransferase 2D): score 0.30; CTD; 1 papers
- RRAGC (Ras related GTP binding C): score 0.30; CTD; 1 papers
